Organism: Mus musculus
Source: Gene Ontology annotations
Aspect: cellular component
Evidence codes: IBA biological aspect of ancestor; IDA direct assay; IEA electronic annotation; ISO sequence orthology; ISS sequence or structural similarity

Genes annotated directly (103):
- Abi1 (abl interactor 1): is active in, IBA | located in, IDA PMID:12672821; IEA; ISO; ISO PMID:17101133
- Abi3 (ABI family member 3): is active in, IBA | located in, IDA PMID:18480067; IEA; ISO PMID:17101133
- Abitram (actin binding transcription modulator): is active in, IBA | located in, IDA PMID:24782708; IEA
- Abl2 (ABL proto-oncogene 2, non-receptor tyrosine kinase): located in, IDA (part of fibroblast) PMID:19414610
- Ablim1 (actin-binding LIM protein 1): located in, IEA; ISO PMID:22684256
- Ablim3 (actin binding LIM protein family, member 3): located in, IEA; ISO PMID:22684256
- Acta1 (actin alpha 1, skeletal muscle): located in, ISS (part of mesenchymal stem cell)
- Acta2 (actin alpha 2, smooth muscle, aorta): located in, ISS (part of mesenchymal stem cell)
- Actc1 (actin, alpha, cardiac muscle 1): located in, ISS (part of mesenchymal stem cell)
- Actg2 (actin, gamma 2, smooth muscle, enteric): located in, ISS (part of mesenchymal stem cell)
- Actr3 (ARP3 actin-related protein 3): located in, IDA PMID:14657280; ISO; IEA
- Aif1 (allograft inflammatory factor 1): located in, IDA PMID:10934045; ISO; IEA
- Ajuba (ajuba LIM protein): located in, IDA PMID:15728191
- Als2 (alsin Rho guanine nucleotide exchange factor): located in, IDA PMID:15033976
- Amot (angiomotin): is active in, IBA | located in, IDA PMID:12902404; ISO; ISS; IEA
- Amotl1 (angiomotin-like 1): located in, IDA (part of aortic endothelial cell; part of aorta endothelium) PMID:19590046
- Ankrd28 (ankyrin repeat domain 28): is active in, ISO | located in, IEA; ISO
- Apbb1 (amyloid beta precursor protein binding family B member 1): located in, ISS; ISO
- Arap3 (ArfGAP with RhoGAP domain, ankyrin repeat and PH domain 3): located in, IDA PMID:15546919; IEA
- Arhgap31 (Rho GTPase activating protein 31): is active in, IBA | located in, IDA PMID:11744688; IEA
- Arhgef6 (Rac/Cdc42 guanine nucleotide exchange factor 6): is active in, IBA | located in, IDA PMID:18325335; IEA
- Arhgef7 (Rho guanine nucleotide exchange factor): is active in, IBA | located in, IDA PMID:18325335; IEA
- Arpc3 (actin related protein 2/3 complex, subunit 3): located in, IDA PMID:15294161; IEA; ISO
- Arpc5 (actin related protein 2/3 complex, subunit 5): located in, IDA PMID:15294161
- Arpin (actin-related protein 2/3 complex inhibitor): located in, IDA PMID:24132237; IEA
- Bcar1 (breast cancer anti-estrogen resistance 1): located in, IDA PMID:15728191
- Brk1 (BRICK1, SCAR/WAVE actin-nucleating complex subunit): located in, IDA PMID:18560548
- Capzb (capping actin protein of muscle Z-line subunit beta): located in, IDA PMID:15294161
- Carmil1 (capping protein regulator and myosin 1 linker 1): is active in, IBA | located in, IDA PMID:16054028; ISS; IEA; ISO
- Carmil2 (capping protein regulator and myosin 1 linker 2): is active in, IBA | located in, ISS; IEA; ISO
- Cdc42bpa (CDC42 binding protein kinase alpha): located in, IDA PMID:25107909; IEA
- Cdc42bpb (CDC42 binding protein kinase beta): located in, ISS; IEA
- Cdh2 (cadherin 2): is active in, IBA | located in, IDA PMID:14657280; IEA; ISO
- Cdk5 (cyclin dependent kinase 5): located in, IDA PMID:12496365; IEA
- Cfl1 (cofilin 1, non-muscle): is active in, IBA | located in, IDA PMID:25107909; IEA; ISO
- Clrn1 (clarin 1): located in, IEA; ISO PMID:19423712
- Coro1b (coronin, actin binding protein 1B): is active in, IBA | located in, ISO; IEA
- Ctnna1 (catenin alpha 1): located in, IDA PMID:14657280; IEA
- Ctnna2 (catenin alpha 2): located in, IDA PMID:14657280; IEA
- Ctnna3 (catenin alpha 3): located in, IDA PMID:14657280; IEA
- Ctnnb1 (catenin beta 1): located in, IDA PMID:14657280
- Ctnnd1 (catenin delta 1): located in, IDA PMID:14657280; ISO
- Cttn (cortactin): is active in, IBA | located in, IDA PMID:12853475; IDA PMID:12913069; IDA (part of fibroblast) PMID:19414610; IEA; 1 more
- Cyfip1 (cytoplasmic FMR1 interacting protein 1): located in, IDA PMID:14765121; IEA
- Dbn1 (drebrin 1): is active in, IBA | located in, ISO
- Dbnl (drebrin-like): is active in, IBA | located in, IDA PMID:10637315; IDA PMID:12913069; IEA
- Dpysl3 (dihydropyrimidinase-like 3): located in, ISS; ISO; IEA
- Dysf (dysferlin): located in, IDA PMID:18325335
- Efhd2 (EF hand domain containing 2): is active in, ISO
- Enah (ENAH actin regulator): located in, IDA PMID:12672821; IDA PMID:15148305; IEA
- Evl (Ena-vasodilator stimulated phosphoprotein): located in, IDA PMID:10945997; IEA
- Fam89b (family with sequence similarity 89, member B): is active in, IBA | located in, IDA PMID:25107909; IEA
- Fat1 (FAT atypical cadherin 1): located in, IDA PMID:15148305
- Fer (FER tyrosine kinase): colocalizes with, ISS; IEA; ISO
- Fgd1 (FYVE, RhoGEF and PH domain containing 1): located in, IDA PMID:12913069; IEA
- Fgd4 (FYVE, RhoGEF and PH domain containing 4): located in, IDA PMID:11527409
- Fscn1 (fascin actin-bundling protein 1): is active in, IBA | located in, IDA PMID:24720729; ISO; IEA
- Gdpd2 (glycerophosphodiester phosphodiesterase domain containing 2): located in, IDA PMID:12933806
- Gsn (gelsolin): located in, IDA PMID:15294161
- Hax1 (HCLS1 associated X-1): located in, IDA PMID:10760273
- Ilk (integrin linked kinase): located in, IDA PMID:18325335; IEA
- Itgb1bp1 (integrin beta 1 binding protein 1): is active in, IBA | located in, IDA PMID:16741948; ISS; IEA; ISO
- Itsn1 (intersectin 1 (SH3 domain protein 1A)): located in, IDA PMID:11744688; IEA
- Kcna2 (potassium voltage-gated channel, shaker-related subfamily, member 2): located in, ISS; ISO; IEA
- Kptn (kaptin): is active in, IBA | located in, ISS; IEA; ISO
- Lima1 (LIM domain and actin binding 1): is active in, ISO | located in, ISS; IEA; ISO
- Limk1 (LIM domain kinase 1): located in, IDA PMID:25107909; IEA
- Mcf2l (mcf.2 transforming sequence-like): located in, IDA PMID:12637522
- Mtss2 (MTSS I-BAR domain containing 2): located in, IDA PMID:18413296
- Myo1g (myosin IG): located in, IDA (part of B cell) PMID:24310084
- Myo9b (myosin IXb): is active in, IBA | located in, IDA PMID:17314409; ISO
- Nckap1 (NCK-associated protein 1): located in, IDA PMID:14765121; IDA (part of vascular associated smooth muscle cell) PMID:27927633
- Nf2 (neurofibromin 2): located in, IDA PMID:9563848
- Notch1 (notch 1): located in, ISS
- Nradd (neurotrophin receptor associated death domain): located in, IDA PMID:15280425
- Parva (parvin, alpha): located in, IDA PMID:11171322
- Parvb (parvin, beta): is active in, IBA | located in, ISS; IEA; ISO
- Pdpn (podoplanin): is active in, IBA | located in, IDA PMID:10574709
- Pdxp (pyridoxal (pyridoxine, vitamin B6) phosphatase): colocalizes with, ISS; IEA; ISO
- Phactr4 (phosphatase and actin regulator 4): located in, IDA PMID:22215812; IEA
- Pik3ca (phosphatidylinositol-4,5-bisphosphate 3-kinase catalytic subunit alpha): located in, IDA PMID:14657280
- Plekhg5 (pleckstrin homology and RhoGEF domain containing G5): located in, IDA PMID:21543326; IEA
- Ptk2 (PTK2 protein tyrosine kinase 2): located in, IDA PMID:15728191
- Ptprm (protein tyrosine phosphatase receptor type M): located in, ISS; IEA; ISO PMID:15706045
- Pxn (paxillin): located in, IDA PMID:14636584; ISO
- Rab13 (RAB13, member RAS oncogene family): located in, IDA PMID:21543326; IEA
- Rab40b (Rab40B, member RAS oncogene family): is active in, ISO | located in, ISS; IEA; ISO
- Rac1 (Rac family small GTPase 1): located in, IDA PMID:12783890; IDA PMID:14657280; IDA PMID:22959435; IEA; 1 more
- Rdx (radixin): located in, IDA (part of thyroid follicular cell) PMID:21047789; IDA PMID:9563848; ISO; IEA
- Rhoa (ras homolog family member A): located in, IDA PMID:18824598; IDA PMID:21543326; IEA
- Rock1 (Rho-associated coiled-coil containing protein kinase 1): located in, IDA PMID:16741948; IEA
- Sh3rf1 (SH3 domain containing ring finger 1): located in, IDA PMID:22959435; IEA
- Tesc (tescalcin): located in, IDA PMID:14661968; ISS; IEA; ISO
- Tubb3 (tubulin, beta 3 class III): located in, IDA PMID:28483977; IEA
- Twf2 (twinfilin actin binding protein 2): located in, IDA PMID:12807912
- Unc5c (unc-5 netrin receptor C): located in, IDA PMID:28483977; IEA
- Vamp7 (vesicle-associated membrane protein 7): located in, IDA PMID:22589474; ISO
- Vasp (vasodilator-stimulated phosphoprotein): is active in, IDA PMID:24076653 | located in, IDA PMID:15148305
- Vil1 (villin 1): is active in, IBA | located in, IDA PMID:12937273; IEA; ISO
- Wasf1 (WASP family, member 1): is active in, IBA | located in, IDA PMID:15148305; IEA
- Wasf2 (WASP family, member 2): is active in, IBA | located in, IDA (part of megakaryocyte) PMID:17664349; IEA; ISO PMID:17101133
- Wasf3 (WASP family, member 3): is active in, IBA | located in, IDA (part of oligodendrocyte) PMID:16723544; IEA
- Wasl (WASP like actin nucleation promoting factor): located in, IDA PMID:15148305

Genes annotated directly: located in, IEA; ISO (24):
- Pak1 (p21 (RAC1) activated kinase 1)
- Flot2 (flotillin 2)
- Stx4a (syntaxin 4A (placental))
- Pear1 (platelet endothelial aggregation receptor 1)
- Srgap2 (SLIT-ROBO Rho GTPase activating protein 2)
- P4hb (prolyl 4-hydroxylase, beta polypeptide)
- Inppl1 (inositol polyphosphate phosphatase-like 1)
- Fap (fibroblast activation protein)
- Actb (actin, beta)
- Pip5k1a (phosphatidylinositol-4-phosphate 5-kinase, type 1 alpha)
- Dag1 (dystroglycan 1)
- Rac2 (Rac family small GTPase 2)
- Plxnd1 (plexin D1)
- Flot1 (flotillin 1)
- Ptpn13 (protein tyrosine phosphatase, non-receptor type 13)
- Casp8 (caspase 8)
- Iqgap2 (IQ motif containing GTPase activating protein 2)
- Myh10 (myosin, heavy polypeptide 10, non-muscle)
- Pdlim4 (PDZ and LIM domain 4)
- Palld (palladin, cytoskeletal associated protein)
- Stx3 (syntaxin 3)
- Scyl3 (SCY1-like 3 (S. cerevisiae))
- Pkd2 (polycystin 2, transient receptor potential cation channel)
- Dgkz (diacylglycerol kinase zeta)

Genes annotated directly: located in, IEA (31):
- Aif1l (allograft inflammatory factor 1-like)
- Igf2bp1 (insulin-like growth factor 2 mRNA binding protein 1)
- Ddx3x (DEAD box helicase 3, X-linked)
- Git1 (GIT ArfGAP 1)
- Abracl (ABRA C-terminal like)
- Sorbs2 (sorbin and SH3 domain containing 2)
- Scrib (scribbled planar cell polarity)
- Angptl3 (angiopoietin-like 3)
- Tesk1 (testis specific protein kinase 1)
- Klhl2 (kelch-like 2, Mayven)
- Snx1 (sorting nexin 1)
- Nedd9 (neural precursor cell expressed, developmentally down-regulated gene 9)
- Pabpc1 (poly(A) binding protein, cytoplasmic 1)
- Tiam2 (T cell lymphoma invasion and metastasis 2)
- Tescl (tescalcin-like)
- Itgb1 (integrin beta 1 (fibronectin receptor beta))
- Snx2 (sorting nexin 2)
- Rac3 (Rac family small GTPase 3)
- Pabpc6 (poly(A) binding protein, cytoplasmic 6)
- Pabpc4 (poly(A) binding protein, cytoplasmic 4)
- Pabpc2 (poly(A) binding protein, cytoplasmic 2)
- Rab3ip (RAB3A interacting protein)
- Actr3b (ARP3 actin-related protein 3B)
- Apbb1ip (amyloid beta precursor protein binding family B member 1 interacting protein)
- Caprin1 (cell cycle associated protein 1)
- Capg (capping actin protein, gelsolin like)
- Swap70 (SWA-70 protein)
- Cttnbp2nl (CTTNBP2 N-terminal like)
- Mefv (Mediterranean fever)
- Pstpip1 (proline-serine-threonine phosphatase-interacting protein 1)
- Nrbp1 (nuclear receptor binding protein 1)

Genes annotated directly: located in, ISO (20):
Abi3bp, Actr2, Baiap2, Cdh1, Dnm2, Dynlt1b, Myh9, Pld1, Pld2, Ppp1r9a, Ptprz1, Sh3bp1, Snap25, Srcin1, Stx2, Stxbp2, Tmod3, Trpv2, Tsc1, Washc1

Genes annotated directly: located in, ISS; IEA; ISO (21):
- Apc (APC, WNT signaling pathway regulator)
- Avil (advillin)
- Ccdc88a (coiled coil domain containing 88A)
- Cib1 (calcium and integrin binding 1)
- Dpp4 (dipeptidylpeptidase 4)
- Epha2 (Eph receptor A2)
- Kitl (kit ligand)
- Nme2 (NME/NM23 nucleoside diphosphate kinase 2)
- Pkn2 (protein kinase N2)
- Plce1 (phospholipase C, epsilon 1)
- Plcg1 (phospholipase C, gamma 1)
- Plekhh2 (pleckstrin homology, MyTH4 and FERM domain containing H2)
- Podxl (podocalyxin-like)
- Ppp1r9b (protein phosphatase 1, regulatory subunit 9B)
- Ppp6r1 (protein phosphatase 6, regulatory subunit 1)
- Ptk2b (PTK2 protein tyrosine kinase 2 beta)
- Rufy3 (RUN and FYVE domain containing 3)
- Shtn1 (shootin 1)
- Spata13 (spermatogenesis associated 13)
- Spef1 (sperm flagellar 1)
- Stmn2 (stathmin-like 2)

Genes annotated directly: is active in, IBA | located in, IEA; ISO (4):
Abi2, Coro1a, Coro1c, Mylk

Genes annotated directly: located in, ISO; IEA (5):
Arpc2 Dmd Rapgef3 Myo10 Trpv4

Genes annotated directly: is active in, IBA (4):
Carmil3, Lrrc78, Rnh1, Fscn3

Further genes annotated to more specific terms (17):
- Cspg4 (chondroitin sulfate proteoglycan 4)
- Syne2 (spectrin repeat containing, nuclear envelope 2)
- Antxr1 (anthrax toxin receptor 1)
- Itgb3 (integrin beta 3)
- Cd44 (CD44 antigen)
- Phpt1 (phosphohistidine phosphatase 1)
- App (amyloid beta precursor protein)
- Plek2 (pleckstrin 2)
- Dusp22 (dual specificity phosphatase 22)
- Dock8 (dedicator of cytokinesis 8)
- Fermt2 (fermitin family member 2)
- Rap2a (RAS related protein 2a)
- Apc2 (APC regulator of WNT signaling pathway 2)
- Piezo1 (piezo-type mechanosensitive ion channel component 1)
- Cdc42 (cell division cycle 42)
- Itgav (integrin alpha V)
- Slc39a6 (solute carrier family 39 (metal ion transporter), member 6)

GO term: lamellipodium
A thin sheetlike process extended by the leading edge of a migrating cell or extending cell process; contains a dense meshwork of actin filaments.
Identifier: GO:0030027
Parent terms: is a plasma membrane bounded cell projection; part of cell leading edge
Child terms with annotated genes: lamellipodium membrane (25); leading edge of lamellipodium (5); growth cone lamellipodium (3)
